TFDP2 (transcription factor Dp-2)
Homo sapiens, DoRothEA, low-confidence levels D and E

Confidence scale: A (highest, curated) to E (lowest, predicted from motifs or co-expression)

Confidence E, positive mode of regulation (661):
YPEL2, PCMTD1, NR3C2, BBX, USF3, RNF38, LMNB2, L2HGDH, RAB9B, BECN1, CLPX, ATP9A, DBT, SLC25A22, FBXL3, FAM8A1, EID1, NDUFA5, IGFBP4, TIMM8A, RRBP1, KLHL27, PEX11A, SLC49A4, RELT,
ZNF740, ARID4A, PLEKHA5, CAB39L, OARD1, FBXW2, TNS1, BICRAL, USP19, ZKSCAN8, SNX29, MAP3K3, TMEM220, NUBPL, FAM217B, MRPL17, MOB3B, PHLPP1, COX11, PRKAB2, ABAT, CALCOCO2, CUL5, SLC25A23, MOAP1,
FBXO32, ZKSCAN2, GPRASP2, XRN1, SEC61B, CD99L2, PPP1R9A, ZBED3, LYAR, RNF20, DDX39A, PUM3, DCUN1D1, FBXO9, EVC, NUB1, NIPAL3, HECTD1, AMFR, DYM, FKBP2, ALDH6A1, PTCH1, GARS1, UPP1,
PSME4, ZFYVE1, MKRN1, ZBTB44, GNL3, MANF, DPP8, SCRN1, NANS, PARD3, ATXN7L3B, NTMT1, WDR48, PPP1R14B, TMED9, IFT38, GLG1, PBLD, INPP5A, TECTA, PEX1, PDZRN3, MCCC1, ARHGAP35, MAML3,
MITF, TOR1AIP1, PRUNE1, CROT, TPI1, DIXDC1, UBR5, FBXO21, COA5, MARF1, LIN52, ALDH18A1, WDR31, WARS1, DCAF6, SLC25A38, LARGE1, USP34, RNF150, NKD2, DNASE2, DNAJC13, KIT, DUSP19, SDF2L1,
AKAP7, MAGEF1, NEO1, GDE1, CYP39A1, PBX1, HSPA5, CCDC167, NUMA1, MRPL10, ST13, MINDY1, SEC22C, NTPCR, NFIA, PNP, ATXN1L, FAM204A, RAD17, BRD3, RAB4A, PSIP1, GGNBP2, ADGRA3, FLOT1,
DCPH1, KCTD18, SERINC3, SLU7, SH3D19, YPEL5, TOGARAM1, ATOSA, TMEM14C, GRB10, ANKRD28, HINT3, BBS12, WBP4, ACTR3, PRKN, DHTKD1, NIPSNAP2, PHLDA2, OTUD7B, KAT6B, MASP2, STAG2, TEAD4, HERC2,
NCOA2, ANTXR2, ATP6V1E2, ALDH7A1, WDR19, CAPN7, ACACB, SMG6, CEP126, CALCOCO1, RRAGB, PLEKHM3, FAXDC2, PHKB, KIAA0232, BCAS3, UVRAG, SHMT2, NDRG2, RBL2, PRMT1, PPP1R36, KLHDC2, TPR, ALG3,
CILK1, TRMT1L, KAT14, ARL3, CKAP4, PTGIR, MTNAP1, NFE2L1, GHR, MTFP1, TBCEL, PXMP4, DMAC2L, TNKS, ULK2, OSBPL1A, NBR1, IRAK1BP1, FYCO1, PPARA, CCDC25, VASP, TTC21B, ZNF106, ACAT1,
ZNF517, FOXRED2, PKD2, EIF4EBP2, DNAJB11, TRIQK, ZHX3, ARF4, SKOR1, FHIP2A, PEX19, VPS39, MACROD2, SLC66A3, ZER1, TRMT61B, CABLES1, ATG14, HYKK, CELF2, TMX4, EGFR, CALB1, GALE, RNF170,
SNRPG, FAM13B, PBXIP1, OSBPL9, ARL6IP5, ZNF362, SCP2, B4GAT1, ADD1, RBSN, FKBP1A, PINX1, AMOTL2, APPBP2, RFC1, PTMA, PINK1, IQSEC1, MIMS2, ST6GALNAC4, REPS2, SIRT1, DERA, XPC, SCRN3,
ADH5, CHMP3, ATP6V1H, SOS2, TIMP1, CREBRF, USP46, MBTPS1, ZYG11B, LSM14B, RNF141, ICA1L, VAPB, BEX4, IFTAP, TMT1A, NXT1, PIGP, ATPAF1, FNIP1, CREBBP, CDS2, THUMPD1, MED29, SAP30L,
SP4, METTL1, COQ6, SMCR8, TARS3, EP300, ZNF426, INSR, TCAIM, FECH, RERE, GET1, NATD1, VPS11, POLR3GL, RAD21, PCYOX1, PIGN, GPLD1, TXNDC16, PRKAG1, DDHD2, PPM1B, DENND6A, ZNF699,
KLHL7, PEBP1, FAM168A, ZNF407, DNAI7, TBC1D2B, BCKDHB, TLK1, OSGIN2, TOM1L1, CCSER2, BBS2, TSPYL4, RSF1, TRIM23, ZBTB8A, CDKN3, CBR4, IFITM3, NECTIN3, SERPINH1, MXD4, FOXO4, MAVS, MLLT3,
PPM1A, CACNA2D1, HLF, GPRASP3, TMEM252, ADI1, JMY, SLC16A3, FAM161A, IMPACT, CLASP1, EXD2, WIPI2, DEPTOR, ASH1L, KIZ, TMEM117, DNAJC18, CBARP, SPATA6, PTPN4, TUB, ADAMTS9, RWDD2B, NOP10,
SALL2, RPRD2, PTGR2, TCAF1, OSCP1, KLHL10, PLAUR, ARHGEF37, THNSL2, SLC25A42, UBE2G1, SETD7, HERC1, PDGFC, WDFY3, ZNF652, NUP133, CTSF, RHOC, BTBD8, SIN3A, NF1, DCBLD2, SRM, VEZF1,
ZMYND11, EPB41L5, ASH2L, RCOR3, TMEM192, IVD, IQCN, GID4, MYO9A, SMARCA1, HOGA1, RAD50, MBD5, ZNF396, MRPL12, FBXL5, FAM13C, RNF103, EEF2K, GOLGB1, SMIM14, NEK7, DIS3L, CACUL1, COQ8A,
LGR4, CHPT1, MAT2B, SMARCA2, GINM1, SATB1, LDLRAD4, ISCA1, DMGDH, HM13, UBR3, TSPAN8, MMUT, FAM117B, LRIG1, KIAA1143, CCNG1, MPHOSPH8, IFITM2, PPM1K, POLR3D, PPP2R5C, C11orf24, RPS6KA5, ARSD,
FBXW4, KIF13A, FAM168B, ZDHHC4, ANO5, MAP2K3, AGBL5, SUOX, UBE4B, SAP130, FBXL17, ZNF275, TOP2B, DENND2D, CDNF, CDON, SLC38A5, TMED8, CBX7, ATAD3A, PYCR1, MARCHF8, PIAS1, ACADSB, ATP1A2,
MFSD6, NME1, RWDD2A, SLC52A2, AR, ANXA9, PPM1L, S100A11, BROX, FBXL20, IFT22, MAGI2, SOWAHA, EIF4E3, KTN1, RABGAP1, KBTBD3, JPT1, ASB8, DISP1, PDZD2, LIMCH1, SLC12A6, MTA3, KAT7,
TMEM106B, PARD3B, GTF2IRD2B, OXR1, ADHFE1, RNF14, C17orf75, BLTP1, KLHL24, S100A16, RBM43, CXXC4, UBXN7, PHF7, CIRSR, AP3S2, TEAD1, HSD17B11, C1orf21, CUL2, RMDN1, TOM1L2, ZFYVE9, BPNT1, TADA2B,
NBEA, DPM2, PIK3R1, DYNC2H1, FGD6, HEATR5B, CEP68, CHD6, XPO7, RANBP3L, VXN, BIVM, DEMA1, CDH2, SESN1, KDM3B, ARPC5L, PTPN11, RNF115, EIF5A, ZNF827, TMEM245, ZBTB4, H2AZ2, THRB,
UNKL, WWP1, CRYZL1, CUL4B, DSTYK, KCTD3, CIMAP3, IFT70A, CDK19, IFT54, SH3BGRL3, TGOLN2, ALDH2, C6orf89, DNAAF9, PLA2G12A, TLCD4, ATMIN, ABRAXAS1, CAMLG, LSM7, FTO, HBP1, ZNF33A, TFB1M,
LYPLAL1, BACE1, WASF2, GREB1L, HACL1, KLHDC10, TSHZ1, PTPRA, MVB12B, VWA8, DIP2C, THOC6, MECP2, TIRAP, DHX40, PAIP2B, PLEKHH2, NCOA4, TRMT2B, KCNB1, GPD1L, SMAD4, SLC25A40, IL32, YPEL1,
SECISBP2L, USP27X, TCTN2, RCBTB1, APPL2, ARID1B, NOTCH2, TATDN3, RMDN2, TEF, WDTC1, ZNF704, BKGD, NUTF2, APBB2, HIBADH, AFF1, FOXN3, CLIC1, SLC25A46, ATL1, CYB5D2, FOXO3, SUV39H1, TSPYL5,
USP13, KLHDC3, LANCL1, PTPN13, AFF2, PCM1, R3HDM4, APH1B, ARHGDIA, EIF4B, TMEM182, PDK2, C4orf36, VSIG10, ANK2, CSDE1, TTC28, FBXO25, GNPTAB, RMND5A, ACBD5, SERINC1, TAGLN2, AGL, SENP2,
SETD9, KIF1B, ZNF664, SELENOP, BTD, AGGF1, TTC8, BATF3, LPCAT1, NUDT16, DHRS12
